Organism: Homo sapiens
Source: Harmonizome dataset Pathway Commons Protein-Protein Interactions
Set type: interacting protein
Association: protein-protein associations from low-throughput or high-throughput protein-protein interaction data
Measurement: association by data aggregation

Genes (518):
AARS1, ABCF1, ACACA, ACLY, ACOT13, ACTBL2, ACTN4, ACTR3, AFDN, AHNAK, AIMP2, AKR1C1, ALDH1B1, ALDOA, ALYREF, AMMECR1L, ANAPC15, ANP32B, ANXA1, ANXA2, AP2A1, AP2A2, AP2B1, AP2M1, APOBEC3C,
APP, ARF6, ARHGEF1, ARL2, ARPC3, ARPC4, ASXL1, ATP5F1A, ATP5F1B, ATP5F1C, ATP6V1B2, AURKA, B2M, BAG2, BAG6, BMP2K, BROX, BZW2, C1orf35, C1QBP, C8orf33, CACYBP, CALU, CAND1, CAP1,
CAPZA1, CAPZB, CBX3, CCDC28A, CCNB3, CCNG1, CCT2, CCT4, CCT5, CELF2, CFL1, CKAP5, CLIC2, CLIC5, CLIP4, CLNS1A, CLTB, CLTC, CNN2, CNOT1, CNOT8, COMT, COPB1, COPE, CORO1B,
CORO1C, CPNE1, CPSF6, CPSF7, CSNK2A1, CSNK2A2, CSNK2B, CSTB, CTTN, CYREN, DAB2, DDX1, DDX18, DDX47, DDX55, DDX6, DENND6B, DEXI, DHX15, DHX30, DIAPH1, DIMT1, DLD, DNAJB1, DNAJC8,
DRAP1, DUX3, DYNC1I1, E2F4, E2F5, EBAG9, ECPAS, EEF1B2, EEF2, EFTUD2, EHHADH, EIF1AY, EIF2S3, EIF3B, EIF3F, EIF3K, EIF4A1, EIF4H, EIF5, EIF5B, ELAVL1, ELOF1, EMG1, ENO1, EPB41,
EPB41L4A, EPN1, EPS15, ERLIN2, ESYT1, ESYT2, FARSB, FAU, FDFT1, FEN1, FERMT3, FGF12, FLNA, FLNB, FLOT1, FLOT2, FN1, FOS, FSCN1, FUS, G6PD, GALE, GAR1, GARIN6, GART,
GCC1, GDI2, GLIPR2, GLRX3, GLUD1, GMPS, GNAI3, GOLGA4, GSTK1, GSTO1, GTPBP4, H1-5, H2AC1, H2AZ2, H2BC11, H2BC12L, H4C6, HADHA, HDAC1, HDAC3, HMGA1, HMGB1, HMGB2, HMGN3, HNRNPA2B1,
HNRNPDL, HNRNPF, HNRNPH2, HNRNPK, HRAS, HSBP1, HSPA1B, HSPA5, HSPG2, HYCC2, IDI1, IFRD2, IGF2BP3, IGF2R, ILF3, ILK, IMPDH2, INTS3, IPO4, IPO5, IPPK, IQGAP1, ITGA4, ITGA5, ITGAV,
ITGB1, KANK2, KANSL2, KARS1, KDM4D, KIDINS220, KLF3, KPNA2, KPNB1, KRT1, KRT10, KRT18, KRT2, KRT31, KRT5, LASP1, LCP1, LDHA, LDHB, LGALS1, LIN37, LIN52, LIN54, LIN9, LMNA,
LRBA, LRRC59, LSM12, MACF1, MAP2, MAP4, MAPKAPK3, MAPKAPK5, MAPRE1, MCM2, MCM3, MCM6, MDH2, MDN1, MPP1, MRPL13, MRPS23, MRPS28, MRPS34, MRPS6, MRTO4, MSL3, MSN, MYBL1, MYBL2,
MYH10, MYH9, MYL11, MYL12A, MYL12B, MYL4, MYL6, NAA15, NACA, NAPA, NAPG, NARS1, NAT10, NCBP1, NCBP3, NCOR1, NDUFA2, NDUFA5, NDUFA9, NDUFS3, NDUFV2, NECAP2, NHP2, NOC2L, NOL7,
NOP16, NOP58, NOPCHAP1, NPM1, NR4A1, NSFL1C, NUCLEOLIN, NUP155, NUP205, NUP210, OLA1, OTUD6B, PA2G4, PAFAH1B2, PAICS, PARK7, PCLO, PCNA, PDCD10, PDCD5, PDGFA, PDGFB, PDGFRB, PDHB, PDIA6,
PDLIM5, PELP1, PFKL, PFKP, PGAM5, PGK1, PHB1, PHGDH, PI4KA, PICALM, PIN4, PKM, POLB, POLR1C, POLR2C, PPARG, PPID, PPP1CA, PPP2CA, PPP2R1A, PPP2R3B, PRDX3, PRDX5, PRDX6, PRKCB,
PRMT1, PRMT5, PRPF19, PRPF4, PRPS2, PRR15, PSMA2, PSMA5, PSMA6, PSMB1, PSMB2, PSMB3, PSMB5, PSMC6, PSMD11, PSMD13, PSMD4, PSMG1, PSMG2, PTGES3, PUF60, QARS, QKI, RAB10, RAB11B,
RAB35, RAB5C, RAB7A, RABEPK, RAC1, RAD51AP1, RAE1, RALY, RAP1B, RAP2B, RBBP4, RBL2, RBM12, RCC1, RCC2, RNH1, RPA1, RPA2, RPL10A, RPL12, RPL13A, RPL14, RPL15, RPL21, RPL22,
RPL23A, RPL24, RPL27A, RPL28, RPL29, RPL30, RPL31, RPL35, RPL36, RPL39L, RPL4, RPL5, RPL6, RPL7, RPL8, RPLP1, RPLP2, RPN1, RPS10, RPS15, RPS16, RPS23, RPS24, RPS25, RPS26,
RPS28, RPS7, RSU1, RTCB, RTRAF, RUVBL2, SAR1A, SART3, SCRIB, SEC22B, SEC23B, SEC24C, SEC61B, SEPTIN2, SEPTIN9, SERTAD1, SET, SF1, SF3A3, SF3B1, SIN3A, SIPA1, SLAIN2, SLC25A1, SLC3A2,
SLC4A2, SMAP2, SMCHD1, SNAP23, SND1, SNRNP70, SNRPA, SNRPB, SNRPD3, SNRPE, SNU13, SPACA9, SPANXN4, SPC24, SPRR4, SPTBN1, SRI, SRP14, SRP19, SRP9, SRSF1, SRSF3, SRSF5, SRSF9, SSB,
SSBP1, ST13, STIP1, STOM, STON2, STX4, STXBP3, SUB1, SUPT16H, SUPT5H, SYNCRIP, TARS1, TBC1D22B, TBL1XR1, TERF1, TFAM, TFDP1, TFDP2, TFRC, TGM2, TK1, TKT, TLN1, TMA7, TMEM252,
TPM3, TPR, TRAP1, TRIM44, TSNAX, TTC9C, TTLL12, TTLL7, TUBB4B, TUBB6, U2AF1, UBC, UBD, UBE2L3, UBE2M, UBE2N, UBE2S, USP15, USP39, VAPA, VASP, VCL, VCY, VPS26A, VPS28,
VPS35, VRK1, WDR5, XPO1, XRCC5, XRCC6, YBX1, YES1, YTHDF2, YWHAB, YWHAE, YWHAG, YWHAH, YWHAQ, YWHAZ, ZNF239, ZW10, ZYX

Set: PDAP1
PDGFA associated protein 1. The protein encoded by this gene is a phosphoprotein that may upregulate the PDGFA-stimulated growth of fibroblasts and also downregulate the mitogenicity of PDGFB. The encoded protein in rodents has been shown to bind PDGFA with a low affinity. [provided by RefSeq, Dec 2010] (NCBI Entrez Gene Database, 11333)
Link: http://www.ncbi.nlm.nih.gov/gene/11333
